# proline-tRNA ligase activity

Organism: Xenopus tropicalis
Source: Gene Ontology annotations
Aspect: molecular function
Evidence codes: IBA biological aspect of ancestor; IEA electronic annotation

Catalysis of the reaction: ATP + L-proline + tRNA(Pro) = AMP + diphosphate + L-prolyl-tRNA(Pro).

Genes annotated directly (2):
- pars2 (prolyl-tRNA synthetase 2, mitochondria): enables, IEA; IBA
- eprs1 (glutamyl-prolyl-tRNA synthetase 1): enables, IEA; IBA

Identifier: GO:0004827
Synonyms: prolyl-tRNA synthetase activity
Parent terms: is a aminoacyl-tRNA ligase activity
